neuroblast NB4-3
Drosophila melanogaster, Alliance of Genome Resources curated wild-type expression

Neuroblast that delaminates at S5 and generates 2-3 neurosecretory cells that project together out of the CNS via the transverse nerve in addition to interneurons (Schmid et al., 1999). In the embryo, one of these cells can be found in each hemisegment from S1-A9 (Birkholz et al., 2013; Urbach et al., 2016). In the larva, it resumes proliferation in all thoracic segments (Lacin and Truman, 2016). The neurons that develop from this neuroblast after larval hatching form postembryonic lineage 21.

Identifier: FBbt:00001423
Synonyms: lineage 21 neuroblast; lineage NB4-3 neuroblast; NB 21; neuroblast 21; neuroblast NB4-3
Parent terms: is a stage 5 neuroblast; is a segmentally-repeated neuroblast

Genes expressed here (5):
- Dr (Drop): (embryonic stage 11, RNA in situ) PMID:9272951; (embryonic stage 11, in situ reporter) PMID:9272951; 2 more
- ey (eyeless): (embryonic stage, immunohistochemistry) PMID:26975248; (larval stage, immunohistochemistry) PMID:26975248
- hkb (huckebein): (embryonic stage 11, RNA in situ) PMID:11071757; (embryonic stage 11, in situ reporter) PMID:1295739
- klu (klumpfuss): (embryonic stage 11, immunohistochemistry) PMID:9192868
- svp (seven up): (embryonic stage 11, in situ reporter) PMID:1295739
